Relations of Homo sapiens SNORA44 in curated interaction databases, through Pathway Commons

SNORA44 interacts with RNU1-1 (IntAct) [PMID 27184079].